Organism: Arabidopsis thaliana
Source: Gene Ontology annotations
Aspect: biological process
Evidence codes: IBA biological aspect of ancestor

Genes annotated directly (3):
- DMC1 (DNA repair (Rad51) family protein): involved in, IBA
- RAD51 (RAS associated with diabetes protein 51): involved in, IBA
- RAD51D (DNA repair RAD51-like protein): involved in, IBA

Further genes annotated to more specific terms (1):
- AHP2

GO term: DNA strand invasion
The process in which the nucleoprotein complex (composed of the broken single-strand DNA and the recombinase) searches and identifies a region of homology in intact duplex DNA. The broken single-strand DNA displaces the like strand and forms Watson-Crick base pairs with its complement, forming a duplex in which each strand is from one of the two recombining DNA molecules.
Identifier: GO:0042148
Synonyms: Rad51-mediated strand invasion; strand invasion
Parent terms: is a DNA metabolic process; part of DNA recombination
Child terms with annotated genes: meiotic strand invasion (1)
